Organism: Homo sapiens
Source: Enrichr library Rummagene kinases
Set type: gene sets mined from supplementary tables of open-access papers
Resource: https://rummagene.com/

Genes (11):
- CCDC190 (coiled-coil domain containing 190)
- DDR2 (discoidin domain receptor tyrosine kinase 2)
- HSD17B7 (hydroxysteroid 17-beta dehydrogenase 7)
- LMX1A (LIM homeobox transcription factor 1 alpha)
- LRRC52 (leucine rich repeat containing 52)
- MGST3 (microsomal glutathione S-transferase 3)
- NUF2 (NUF2 component of NDC80 kinetochore complex)
- PBX1 (PBX homeobox 1)
- RGS4 (regulator of G protein signaling 4)
- RGS5 (regulator of G protein signaling 5)
- RXRG (retinoid X receptor gamma)

Gene set: PMC5189935-pmed.1002201.s013.xlsx-HR HER2- Amplification-1Q23 3 ERBB2
Study: PMC5189935
